# Brms1l

Organism: Mus musculus
Source: miEAA, miRTarBase mature

microRNAs (3):
- mmu-miR-15a-5p
- mmu-miR-17-5p
- mmu-miR-301b-3p
